Tbc1d20
Mus musculus, miEAA, miRTarBase mature

microRNAs (2):
- mmu-miR-149-5p
- mmu-miR-340-5p
